glutathione biosynthetic process
Xenopus tropicalis, Gene Ontology annotations

The chemical reactions and pathways resulting in the formation of glutathione, the tripeptide glutamylcysteinylglycine, which acts as a coenzyme for some enzymes and as an antioxidant in the protection of sulfhydryl groups in enzymes and other proteins.

Identifier: GO:0006750
Synonyms: glutathione anabolism; glutathione biosynthesis; glutathione formation; glutathione synthesis
Parent terms: is a glutathione metabolic process; is a nonribosomal peptide biosynthetic process; is a modified amino acid biosynthetic process; is a sulfur compound biosynthetic process
Aspect: biological process
Evidence codes: IBA biological aspect of ancestor; IEA electronic annotation

Genes annotated directly (3):
- gclc (glutamate-cysteine ligase, catalytic subunit): acts upstream of or within, IEA | involved in, IBA
- gclm (glutamate-cysteine ligase, modifier subunit): acts upstream of or within, IEA | involved in, IBA
- gss (glutathione synthetase): acts upstream of or within, IEA | involved in, IBA
